# peroxisomal matrix

Organism: Homo sapiens
Source: Harmonizome dataset GO Cellular Component Annotations 2015
Set type: cellular component

The volume contained within the membranes of a peroxisome; in many cells the matrix contains a crystalloid core largely composed of urate oxidase. (Gene Ontology, GO_0005782)

Genes (32):
ACOX3, CAT, PEX7, HAO1, GRHPR, ECI2, ACAA1, CROT, AGPS, CRAT, SCP2, PRDX1, HACL1, GNPAT, AGXT, IDE, IDH1, FABP1, ACOT8, LONP2, PHYH, DAO, FAR1, PAOX, ACOX2,
MLYCD, BAAT, HSD17B4, FAR2, ABCD3, ACOX1, AMACR

Link: http://amigo.geneontology.org/amigo/term/GO:0005782
